Organism: Macaca mulatta
Source: Gene Ontology annotations
Aspect: biological process
Evidence codes: IEA electronic annotation

Genes annotated directly (1):
- FAR1 (fatty acyl-CoA reductase 1): involved in, IEA

Further genes annotated to more specific terms (44):
- ABHD16A (abhydrolase domain containing 16A, phospholipase)
- ACOT7 (acyl-CoA thioesterase 7)
- ACSL1 (acyl-CoA synthetase long chain family member 1)
- ACSL3 (acyl-CoA synthetase long chain family member 3)
- ACSL4 (acyl-CoA synthetase long chain family member 4)
- ACSL5 (acyl-CoA synthetase long chain family member 5)
- ACSL6 (acyl-CoA synthetase long chain family member 6)
- ADHFE1 (alcohol dehydrogenase iron containing 1)
- ALDH3A2 (aldehyde dehydrogenase 3 family member A2)
- ALOX12 (arachidonate 12-lipoxygenase, 12S type)
- ALOX5 (arachidonate 5-lipoxygenase)
- BCKDHB (branched chain keto acid dehydrogenase E1 subunit beta)
- CYP4F11 (cytochrome P450 family 4 subfamily F member 11)
- DBT (dihydrolipoamide branched chain transacylase E2)
- DGAT1 (diacylglycerol O-acyltransferase 1)
- DGAT2 (diacylglycerol O-acyltransferase 2)
- DLD (dihydrolipoamide dehydrogenase)
- DPEP1 (dipeptidase 1)
- DPEP2 (dipeptidase 2)
- DPEP3 (dipeptidase 3)
- ELOVL1
- ELOVL3
- ELOVL4
- ELOVL5
- ELOVL6
- ELOVL7
- F7BC73
- FAR2 (fatty acyl-CoA reductase 2)
- FITM2 (fat storage inducing transmembrane protein 2)
- GCDH (glutaryl-CoA dehydrogenase)
- HMGCL (3-hydroxy-3-methylglutaryl-CoA lyase)
- HMGCLL1 (3-hydroxy-3-methylglutaryl-CoA lyase like 1)
- HMGCS2 (3-hydroxy-3-methylglutaryl-CoA synthase 2)
- HPGD (15-hydroxyprostaglandin dehydrogenase)
- HSD17B4 (hydroxysteroid 17-beta dehydrogenase 4)
- LOC711690 (prostaglandin reductase 1)
- LOC720345 (glutathione hydrolase 5 proenzyme)
- LYPLA2 (lysophospholipase 2)
- MED8 (mediator complex subunit 8)
- MMUT (methylmalonyl-CoA mutase)
- NUDT7 (nudix hydrolase 7)
- OXCT1 (3-oxoacid CoA-transferase 1)
- PECR (peroxisomal trans-2-enoyl-CoA reductase)
- THEM4 (thioesterase superfamily member 4)

GO term: fatty acid derivative metabolic process
The chemical reactions and pathways involving fatty acid derivative.
Identifier: GO:1901568
Synonyms: fatty acid derivative metabolism
Parent terms: is a lipid metabolic process
Child terms with annotated genes: wax metabolic process (2); fatty-acyl-CoA metabolic process (26); leukotriene B4 metabolic process (3); fatty acid derivative catabolic process (13); fatty acid derivative biosynthetic process (22); leukotriene A4 metabolic process (2); fatty alcohol metabolic process (2); lipoxin A4 metabolic process (1); lipoxin B4 metabolic process (1)
